Phenotype: RNA accumulation: decreased (hydrogen peroxide)
Species: Saccharomyces cerevisiae S288C
Database: Saccharomyces Genome Database phenotype annotations
Parent terms: is a RNA accumulation: decreased

Genes whose perturbation gives this phenotype (4):
- CDC73 (Cdc73p): null, classical genetics, large decrease in the expression of AIF1 mRNA in the presence of H2O2 relative to treated wt cells PMID:38467538
- GTR1 (Rag GTPase GTR1): activation, classical genetics, active GTP-bound mutant has reduced expression of SNQ2 mRNA after H2O2-induced oxidative stress rela PMID:35158208
- ICT1 (lysophosphatidic acid acyltransferase ICT1): null, classical genetics, reduction in the oxidative stress-induced expression of RLM1 mRNA relative to wt in hydrogen peroxid PMID:35094287
- YAP5 (Yap5p): null, classical genetics, decreased expression of AIF1 mRNA in the presence of H2O2 relative to treated wt cells PMID:38467538
